Organism: Rattus norvegicus
Source: Rat Genome Database disease ontology annotations
Evidence codes: ISO sequence orthology; ISS sequence or structural similarity

Genes annotated directly (23):
- B9d2 (B9 domain containing 2): ISO from ClinVar PMID:25741868
- Kiaa0586 (KIAA0586 homolog): ISO from ClinVar PMID:16199547
- Cep104 (centrosomal protein 104): ISO from ClinVar PMID:25741868
- Tmem231 (transmembrane protein 231): ISO from ClinVar PMID:16199547
- Dync2h1 (dynein cytoplasmic 2 heavy chain 1): ISO from ClinVar PMID:25741868
- Tbc1d32 (TBC1 domain family, member 32): ISO from ClinVar PMID:25741868
- Togaram1 (TOG array regulator of axonemal microtubules 1): ISO from ClinVar PMID:25741868
- Tmem67 (transmembrane protein 67): ISO from ClinVar PMID:25741868
- Cibar1 (CBY1 interacting BAR domain containing 1): ISO from CTD PMID:30395363
- Ofd1 (Ofd1 centriole and centriolar satellite protein): ISO from ClinVar PMID:25741868
- Tctn3 (tectonic family member 3): ISO from ClinVar PMID:22883145
- Cep83 (centrosomal protein 83): ISO from ClinVar PMID:25741868
- B9d1 (B9 domain containing 1): ISO from ClinVar PMID:24886560
- Mks1 (MKS transition zone complex subunit 1): ISO from ClinVar
- Pkhd1 (PKHD1 ciliary IPT domain containing fibrocystin/polyductin): ISO from ClinVar PMID:25741868
- Katnip (katanin interacting protein): ISO from ClinVar PMID:25741868
- Wdr44 (WD repeat domain 44): ISO from ClinVar PMID:25741868
- Cc2d2a (coiled-coil and C2 domain containing 2A): ISO from ClinVar PMID:19777577
- Cc2d1a (coiled-coil and C2 domain containing 1A): ISO from ClinVar PMID:25741868
- Zfp423 (zinc finger protein 423): ISO from ClinVar PMID:25741868
- Nek4 (NIMA-related kinase 4): ISO from ClinVar
- Sclt1 (sodium channel and clathrin linker 1): ISO from ClinVar PMID:16199547; ISS from MouseDO
- Wdr19 (WD repeat domain 19): ISO PMID:22228095; ISO from ClinVar PMID:25741868; ISS from MouseDO

Genes annotated directly: ISS from MouseDO (4):
Kif7 Wdr11 Fuz Spry2

Further genes annotated to more specific terms (192):
4933427D14Rikl, Afg2a, Ahi1, Alms1, Angpt2, Ap1b1, Arhgap29, Arl13b, Arl3, Arl6, Arl6ip6, Armc9, Bbip1, Bbs1, Bbs10, Bbs12, Bbs2, Bbs4, Bbs5, Bbs7, Bbs9, Brwd1, C2cd3, Camsap1, Cby1,
Ccdc172, Ccdc28b, Ccdc39, Ccdc40, Ccno, Cenpf, Cep120, Cep290, Cep295, Cep41, Cep55, Cfap221, Cfap298, Cfap300, Cfap418, Cfap54, Cfap74, Cftr, Cimip2b, Ciroz, Clxn, Comt, Cplane1, Crb2, Crebbp,
Cspp1, Ctla4, Cybb, Daw1, Dnaaf1, Dnaaf11, Dnaaf19, Dnaaf2, Dnaaf3, Dnaaf4, Dnaaf5, Dnaaf6, Dnah1, Dnah11, Dnah5, Dnah6, Dnah7, Dnah8, Dnah9, Dnai1, Dnai2, Dnajb13, Dnal1, Dpcd, Drc1,
Drc2, Drc4, Dvl1, E2f6, Esr2, Evc2, F8, Fam149b1, Foxj1, Fto, Gas2l2, Gipc3, Gli1, Gli2, Glis2, Heatr6, Hydin, Ift122, Ift172, Ift27, Ift38, Ift57, Ift74, Il12rb2, Inpp5e,
Kank1, Kcnh2, Kcnn4, Kif14, Lrrc34, Lrrc56, Lsm7, Lztfl1, Mbl2, Mcidas, Mcm8, Micall2, Mkks, Mpeg1, Nek10, Nf1, Nfkb1, Nin, Nme5, Nme8, Nos1, Nphp1, Nphp3, Nphp4, Nrp1,
Odad1, Odad2, Odad3, Odad4, Parp6, Pcsk5, Pde6d, Pdia6, Pdpr, Pgk1, Phldb1, Pibf1, Pkd1, Pkd2, Plk4, Prmt9, Rag1, Rcor1, Rlig1, Rpgr, Rpgrip1, Rpgrip1l, Rsph1, Rsph3, Rsph4a,
Rsph9, Samd9l, Scn4a, Sdccag8, Slit2, Slit3, Smad6, Sox8, Spag1, Spef2, Stk36, Stx3, Stxbp1, Sufu, Tango2, Tctn1, Tctn2, Tmem107, Tmem138, Tmem17, Tmem216, Tmem218, Tmem237, Tmem67<wpk>, Tmsb4x,
Tnni3, Tp73, Trappc3, Trim25, Trim32, Tspoap1, Ttc12, Ttc21b, Ttc6, Ttc8, Ttll1, Tubb4b, Txndc15, Wdpcp, Wdr48, Zic1, Zmynd10

Disease: ciliopathy
A syndrome associated with mutations encoding defective proteins, which result in either abnormal function formation or function of cilia.
Identifier: DOID:0060340
Synonyms: ciliopathies
Parent terms: is a monogenic disease; is a syndrome; is a Multiple Abnormalities
Child terms with annotated genes: Alstrom syndrome (4); Joubert syndrome (82); Meckel syndrome (31); Caroli disease (3); Alsahan-Harris syndrome (1); Bardet-Biedl syndrome (44); Ciliary Motility Disorders (97)
